leaf sheath
Homo sapiens, Harmonizome dataset TISSUES Text-mining Tissue Protein Expression Evidence Scores

The basal part of a grass leaf that encircles the stem. (BRENDA Tissue and Enzyme Source Ontology, BTO_0005094)

Set type: tissue
Association: protein-tissue associations from automated text-mining of biomedical literature
Measurement: association by text-mining

Genes (50):
- BRD1 (bromodomain containing 1)
- ALDH6A1 (aldehyde dehydrogenase 6 family member A1)
- OPRPN (opiorphin prepropeptide)
- GUSB (glucuronidase beta)
- BIN3 (bridging integrator 3)
- NAGK (N-acetylglucosamine kinase)
- NAA15 (N-alpha-acetyltransferase 15, NatA auxiliary subunit)
- ISYNA1 (inositol-3-phosphate synthase 1)
- SUB1 (SUB1 regulator of transcription)
- SLN (sarcolipin)
- SLC5A4 (solute carrier family 5 member 4)
- HRK (harakiri, BCL2 interacting protein)
- TFDP3 (transcription factor Dp family member 3)
- PADI4 (peptidyl arginine deiminase 4)
- HM13 (histocompatibility minor 13)
- RHOA (ras homolog family member A)
- HSPB8 (heat shock protein family B (small) member 8)
- ANXA6 (annexin A6)
- HGS (hepatocyte growth factor-regulated tyrosine kinase substrate)
- PCK2 (phosphoenolpyruvate carboxykinase 2, mitochondrial)
- PCK1 (phosphoenolpyruvate carboxykinase 1)
- PCSK6 (proprotein convertase subtilisin/kexin type 6)
- ASNS (asparagine synthetase (glutamine-hydrolyzing))
- RFXANK (regulatory factor X associated ankyrin containing protein)
- KLK15 (kallikrein related peptidase 15)
- DAXX (death domain associated protein)
- FSCN3 (fascin actin-bundling protein 3)
- LBR (lamin B receptor)
- FSCN2 (fascin actin-bundling protein 2, retinal)
- TPT1 (tumor protein, translationally-controlled 1)
- STC1 (stanniocalcin 1)
- GLUL (glutamate-ammonia ligase)
- RDH11 (retinol dehydrogenase 11)
- DNAH8 (dynein axonemal heavy chain 8)
- SLC6A7 (solute carrier family 6 member 7)
- SERPINA4 (serpin family A member 4)
- FSCN1 (fascin actin-bundling protein 1)
- RICTOR (RPTOR independent companion of MTOR complex 2)
- GPI (glucose-6-phosphate isomerase)
- TRIM37 (tripartite motif containing 37)
- PER1 (period circadian regulator 1)
- MNX1 (motor neuron and pancreas homeobox 1)
- CCL4 (C-C motif chemokine ligand 4)
- MDH2 (malate dehydrogenase 2)
- MDH1 (malate dehydrogenase 1)
- TAP1 (transporter 1, ATP binding cassette subfamily B member)
- LGALS1 (galectin 1)
- PFKM (phosphofructokinase, muscle)
- CCL5 (C-C motif chemokine ligand 5)
- COMT (catechol-O-methyltransferase)
